Organism: Homo sapiens
Source: Enrichr library PFOCR Pathways 2023
Set type: genes read from a pathway figure of a published paper
Resource: https://pfocr.wikipathways.org/

Genes (18):
BID BAD SNCA CASP12 CASP9 IDE BPI CASP3 ATF6 APAF1 APOE LPL GSK3B FADD CASP7 TNF NCSTN APP

Set: PMC8012063 SF4 7
Study: PMC8012063
